Organism: Homo sapiens
Source: miEAA, miRTarBase mature

microRNAs (16):
- hsa-miR-155-5p
- hsa-miR-15a-5p
- hsa-miR-15b-5p
- hsa-miR-16-5p
- hsa-miR-195-5p
- hsa-miR-324-3p
- hsa-miR-374b-3p
- hsa-miR-424-5p
- hsa-miR-4524a-5p
- hsa-miR-4524b-5p
- hsa-miR-497-5p
- hsa-miR-503-5p
- hsa-miR-646
- hsa-miR-6838-5p
- hsa-miR-711
- hsa-miR-93-5p

microRNA set: TRAK1
